# molybdopterin-synthase sulfurtransferase activity

Organism: Drosophila melanogaster
Source: Gene Ontology annotations
Aspect: molecular function
Evidence codes: IEA electronic annotation; ISS sequence or structural similarity

Catalysis of the reaction: [Molybdopterin-synthase sulfur-carrier protein]-Gly-Gly-AMP + [cysteine desulfurase]-S-sulfanyl-L-cysteine = AMP [molybdopterin-synthase sulfur-carrier protein]-Gly-NH-CH(2)-C(O)SH + cysteine desulfurase.

Genes annotated directly (1):
- Uba4 (Ubiquitin-like activating enzyme 4): enables, IEA; ISS

Identifier: GO:0061604
Parent terms: is a sulfurtransferase activity
